GO0016051 carbohydrate biosynthetic process
Mus musculus, miEAA, miRWalk GO mature

microRNAs (2):
- mmu-miR-425-5p
- mmu-miR-9-5p
